# 17616640-Table3

Organism: Homo sapiens
Source: Harmonizome dataset GeneSigDB Published Gene Signatures
Set type: PubMedID
Association: gene-PubMedID associations by PubMedID of publication reporting gene signature
Measurement: association by data aggregation

Genes (54):
- DLK1 (delta like non-canonical Notch ligand 1)
- TOM1L1 (target of myb1 like 1 membrane trafficking protein)
- RPS21 (ribosomal protein S21)
- ALOX12B (arachidonate 12-lipoxygenase, 12R type)
- ID1 (inhibitor of DNA binding 1)
- HLF (HLF transcription factor, PAR bZIP family member)
- WHR1 (winged helix repair factor 1)
- CYBB (cytochrome b-245 beta chain)
- TGFB1 (transforming growth factor beta 1)
- SIL1 (SIL1 nucleotide exchange factor)
- TST (thiosulfate sulfurtransferase)
- CD99 (CD99 molecule (Xg blood group))
- ZNF366 (zinc finger protein 366)
- KLHL20 (kelch like family member 20)
- DSCC1 (DNA replication and sister chromatid cohesion 1)
- TMED9 (transmembrane p24 trafficking protein 9)
- ALCAM (activated leukocyte cell adhesion molecule)
- CEBPA (CCAAT enhancer binding protein alpha)
- NHERF1 (NHERF family PDZ scaffold protein 1)
- MYC (MYC proto-oncogene, bHLH transcription factor)
- FOXO1 (forkhead box O1)
- BMP6 (bone morphogenetic protein 6)
- SLC25A4 (solute carrier family 25 member 4)
- CHEK2 (checkpoint kinase 2)
- EID1 (EP300 interacting inhibitor of differentiation 1)
- TIE1 (tyrosine kinase with immunoglobulin like and EGF like domains 1)
- TAF5 (TATA-box binding protein associated factor 5)
- TAF7 (TATA-box binding protein associated factor 7)
- AREG (amphiregulin)
- EVL (Enah/Vasp-like)
- WASF3 (WASP family member 3)
- ZEB1 (zinc finger E-box binding homeobox 1)
- PLEKHA6 (pleckstrin homology domain containing A6)
- IFITM1 (interferon induced transmembrane protein 1)
- TNFAIP8 (TNF alpha induced protein 8)
- RBM27 (RNA binding motif protein 27)
- MEF2C (myocyte enhancer factor 2C)
- POLE2 (DNA polymerase epsilon 2, accessory subunit)
- CDC42SE2 (CDC42 small effector 2)
- GP1BB (glycoprotein Ib platelet subunit beta)
- DNMT3A (DNA methyltransferase 3 alpha)
- CDC25B (cell division cycle 25B)
- MTPN (myotrophin)
- BLM (BLM RecQ like helicase)
- BMI1 (BMI1 proto-oncogene, polycomb ring finger)
- CDCA7 (cell division cycle associated 7)
- TP53BP1 (tumor protein p53 binding protein 1)
- GOLGA8A (golgin A8 family member A)
- FBXL5 (F-box and leucine rich repeat protein 5)
- GAS2 (growth arrest specific 2)
- ST13 (ST13 Hsp70 interacting protein)
- TOPBP1 (DNA topoisomerase II binding protein 1)
- KIF2C (kinesin family member 2C)
- CLEC11A (C-type lectin domain containing 11A)

Study: PMID:17616640
Link: http://genesigdb.org/genesigdb/signaturedetail.jsp?signatureId=17616640-Table3
